# PMC3148248 F5

Organism: Homo sapiens
Source: Enrichr library PFOCR Pathways 2023
Set type: genes read from a pathway figure of a published paper
Resource: https://pfocr.wikipathways.org/

Genes (9):
- CD14 (CD14 molecule)
- HMGB1 (high mobility group box 1)
- IRAK4 (interleukin 1 receptor associated kinase 4)
- IRF3 (interferon regulatory factor 3)
- LBP (lipopolysaccharide binding protein)
- MYD88 (MYD88 innate immune signal transduction adaptor)
- RAC1 (Rac family small GTPase 1)
- TIRAP (TIR domain containing adaptor protein)
- TLR4 (toll like receptor 4)

Study: PMC3148248
